Organism: Drosophila melanogaster
Source: Alliance of Genome Resources disease annotations
Evidence codes: IEA electronic annotation

Associated genes (1):
- Tap42 (Two A-associated protein of 42kDa): implicated via orthology, IEA based on IGBP1 (Hsa)

Disease: corpus callosum agenesis-intellectual disability-coloboma-micrognathia syndrome
A syndromic X-linked intellectual disability characterized by agenesis of the corpus callosum, intellectual disability, ocular coloboma, micrognathia, sensorineural hearing loss, skeletal anomalies, and short stature that has material basis in mutation in the IGBP1 gene on chromosome Xq13.1.
Identifier: DOID:0060816
Synonyms: agenesis of corpus callosum with impaired intellectual development, ocular coloboma, and micrognathia; agenesis of corpus callosum with mental retardation, ocular coloboma and micrognathia; Graham-Cox syndrome; IGBP1-related condition; MENTAL RETARDATION, X-LINKED, SYNDROMIC 28; MRXS28
Parent terms: is a syndromic X-linked intellectual disability; is a coloboma; is a Agenesis of Corpus Callosum; is a Micrognathism
